# GO0007339 binding of sperm to zona pellucida

Organism: Mus musculus
Source: miEAA, miRWalk GO mature

microRNAs (5):
- mmu-miR-301b-3p
- mmu-miR-7b-5p
- mmu-miR-9-5p
- mmu-miR-19b-3p
- mmu-miR-124-3p
